Aspergillus candidus: curated Gene Ontology annotations
Source: UniProt-GOA
Evidence codes: EXP inferred from experiment; ISS sequence or structural similarity

L-tryptophan 2,3-dioxygenase activity (molecular function, GO:0004833)
- acdA (Indoleamine 2,3-dioxygenase acdA): enables, EXP PMID:35748771

acetolactate synthase activity (molecular function, GO:0003984)
- cfoL (Acetolactate synthase catalytic subunit, mitochondrial): enables, ISS

chalcone isomerase activity (molecular function, GO:0045430)
- cfok (Chalcone isomerase cfoK): enables, EXP PMID:36704842

kynurenine 3-monooxygenase activity (molecular function, GO:0004502)
- acdD (Kynurenine 3-monooxygenase acdD): enables, EXP PMID:35748771
